# ZNF283 (zinc finger protein 283)

Organism: Homo sapiens
Source: ChEA3, ARCHS4 co-expression library
Content: the 300 genes whose expression follows the factor's most closely across public RNA-seq samples

Co-expressed genes (300):
CA5A, HERC2P8, HERC2P5, SLC35E3, ZNF556, ZNF506, GEMIN6, ZNF793, RPS6KA5, ZBTB8B, TSLIG3C, FAM221A, ZNF713, ZBTB8A, ZNF554, TLCD2, NSRP1, NMNAT1, TRIM72, HCAR1, SLC9A4, TCF23, MPV17L, ZNF445, NPFFR1,
GTF2IRD2, HSPE1P10, OR7E94P, ZNF850, ZNF891, OPA3, RASGRP3, TMEM266, OPHN1, TMEM192, AP4S1, CNKSR3, ACBD7, PSPN, TCEANC2, XPNPEP3, MCF2L2, SPIRE2, C5AR2, XKR9, CCNB3P1, CCDC122, SPC25, ZNF26, ORC4,
ZKSCAN3, IHO1, ZNF8, CYP3A43, MORN3, ZNF383, SPINK9, LRRC57, NEK5, ZNF431, ORC6, ZNF716, TRIM73, MGAT4C, AP1M1, ZNF320, PKD1L2, KIR3DX1, ZNF774, ZNF70, OR7D2, SLC25A16, EBPL, ZNF665, METTL2B,
BCAS4, WTIP, PEX26, KCTD19, ZNF674, CLN3, ZNF785, ELOCP33, OLA1P3, PDE4C, ATP1A4, NAP1L6P, ZNF829, RPGR, KPNA5, OLA1P2, ZBTB25, NDUFV3, METTL21A, RILPL1, ADAMTS4, KLHL33, GABPB2, PCDHGA6, TBC1D8B,
MED15P9, RBM22P2, RPAIN, CYSLTR1, ZNF843, BNIP3P28, CATSPERG, DAND5, SLC26A8, MPLKIP, ZNF382, SULT1C2, ZDHHC24, ABCC9, ARMC10, P2RX5-TAX1BP3, SCIMP, SLC28A2, MRPS17P1, CNR2, MOGAT3, IZUMO2, TOGARAM2, RDH13, PRR19,
PCDHB1, AGO3, LRTOMT, FRMPD1, L2HGDH, SCLY, SH2D3A, KCNG4, HINFP, DISP2, PPP5D1P, LRRC36, RHBG, SPACA6, MTND4P30, FBXL18, XKR4, PCDHA4, SENP7, PDZD7, SLC36A2, NMTRS-TGA3-1, IGHD1-1, IGHD1-14, IGHD1-20,
IGHD1-26, IGHD1-7, IGHD1OR15-1A, IGHD1OR15-1B, IGHD2-21, IGHD4-11, IGHD4-17, IGHD4-23, IGHD4-4, IGHD4OR15-4A, IGHD4OR15-4B, IGHD5-12, IGHD5-18, IGHD5-24, IGHD5-5, IGHD5OR15-5A, IGHD5OR15-5B, IGHD6-13, IGHD6-19, IGHD6-25, IGHD6-6, IGHD7-27, IGHVIII-22-2, TRBD1, TRDD1,
TRDD2, TRDD3, BNIP3P37, TRIM60P10Y, TERB1, ELOCP4, ZNF726, IGHD3OR15-3A, IGHD3OR15-3B, ZNF490, TSPY21P, CMC2, KRTAP5-14P, ELOCP13, PGBD4, NUGGC, YWHAEP2, SPRYD4, LYRM2, MTND3P3, RNFT2, ZBTB3, ZNF396, IDO2, FAM227A,
MTFMT, MAPKAPK5, ZNF766, TSPY16P, HNRNPA1P54, TMEM105, CDHR4, USHBP1, IGHD2OR15-2A, IGHD2OR15-2B, CRPPA, USP8, STMND1, ADGRD2, ZNF969P, FAAP24, MANSC1, DAPK2, CHRNA7, ELOCP9, KIF6, BTBD9, CDY8P, ZNF844, AAMDC,
RPP14, ZNF527, SLC52A1, TSPAN10, COL28A1, AFMID, SLC27A5, MTO1, IFT22, MTND3P20, HELB, SCAND2P, ZNF567, ATXN7L3, ZNF273, DMC1, CDKL5, RPS6P20, ATP8B3, PCSK7, ADAMTSL3, EFCAB11, INMT, EFCAB12, PDCD6IPP2,
FUT2, LYPD5, YIPF4, AMD1P4, TMEM212, LINC02210, ZNF587, MSH5, FAM153CP, DMAC2L, SHISA9, PCDHA9, BCL2L15, COX18, LRRC74B, U2AF2, TMEM213, ETFBKMT, SLC35A3, NOL9, CA5B, OR13I1P, RAD51D, CACNA1D, FAM110D,
DHODH, GANAB, PLA2G4C, NICN1, IGKV2D-36, WDPCP, FUT1, TAF8, PTGES3L, APH1A, PXMP4, ZNF791, ELOCP10, ELOCP34, ISY1-RAB43, UPF1, C2CD3, CCDC27, F2RL3, CEACAM22P, MARVELD3, ZNF557, NUCB1, PLEKHD1, ZNF90P3
